Organism: Homo sapiens
Source: DisGeNET, all sources
Class: Disease or Syndrome

Score 0.1 to 0.3 (40):
- IL6 (interleukin 6)
- IL10 (interleukin 10)
- NLRP3 (NLR family pyrin domain containing 3)
- HLA-DQB1 (major histocompatibility complex, class II, DQ beta 1)
- MEFV (MEFV innate immunity regulator, pyrin)
- TLR4 (toll like receptor 4)
- FAS (Fas cell surface death receptor)
- FASLG (Fas ligand)
- C4A (complement C4A (Chido/Rodgers blood group))
- CASP10 (caspase 10)
- CCR1 (C-C motif chemokine receptor 1)
- ELANE (elastase, neutrophil expressed)
- GFI1 (growth factor independent 1 transcriptional repressor)
- HLA-B (major histocompatibility complex, class I, B)
- HLA-DQA1 (major histocompatibility complex, class II, DQ alpha 1)
- IL12A (interleukin 12A)
- ITK (IL2 inducible T cell kinase)
- MVK (mevalonate kinase)
- NCF4 (neutrophil cytosolic factor 4)
- PRKCD (protein kinase C delta)
- PRKDC (protein kinase, DNA-activated, catalytic subunit)
- SRP54 (signal recognition particle 54)
- STAT4 (signal transducer and activator of transcription 4)
- KLRC4 (killer cell lectin like receptor C4)
- RASGRP1 (RAS guanyl releasing protein 1)
- TCIRG1 (T cell immune regulator 1, ATPase H+ transporting V0 subunit a3)
- SBDS (SBDS ribosome maturation factor)
- ERAP1 (endoplasmic reticulum aminopeptidase 1)
- NOD2 (nucleotide binding oligomerization domain containing 2)
- DCLRE1C (DNA cross-link repair 1C)
- EFL1 (elongation factor like GTPase 1)
- IL17RC (interleukin 17 receptor C)
- ORAI1 (ORAI calcium release-activated calcium modulator 1)
- NLRP12 (NLR family pyrin domain containing 12)
- DNAJC21 (DnaJ heat shock protein family (Hsp40) member C21)
- CARMIL2 (capping protein regulator and myosin 1 linker 2)
- IL23R (interleukin 23 receptor)
- VPS13B (vacuolar protein sorting 13 homolog B)
- UBAC2 (UBA domain containing 2)
- IL12A-AS1 (IL12A antisense RNA 1)

Score below 0.1, mostly text-mined (40):
- IL1B (interleukin 1 beta)
- IL1A (interleukin 1 alpha)
- IL4 (interleukin 4)
- SLC6A4 (solute carrier family 6 member 4)
- TG (thyroglobulin)
- NOS3 (nitric oxide synthase 3)
- CD86 (CD86 molecule)
- CD40 (CD40 molecule)
- CCR3 (C-C motif chemokine receptor 3)
- CRP (C-reactive protein)
- ACE (angiotensin I converting enzyme)
- DEFB1 (defensin beta 1)
- ATN1 (atrophin 1)
- HLA-DRB1 (major histocompatibility complex, class II, DR beta 1)
- HSPD1 (heat shock protein family D (Hsp60) member 1)
- IFNG (interferon gamma)
- IL1RN (interleukin 1 receptor antagonist)
- IL4R (interleukin 4 receptor)
- IL13 (interleukin 13)
- ITGA4 (integrin subunit alpha 4)
- LTA (lymphotoxin alpha)
- MMP2 (matrix metallopeptidase 2)
- MMP9 (matrix metallopeptidase 9)
- MTHFR (methylenetetrahydrofolate reductase)
- NOS2 (nitric oxide synthase 2)
- PEPD (peptidase D)
- PON1 (paraoxonase 1)
- SELE (selectin E)
- STAT2 (signal transducer and activator of transcription 2)
- TBX1 (T-box transcription factor 1)
- TIMP1 (TIMP metallopeptidase inhibitor 1)
- TLR2 (toll like receptor 2)
- TLR5 (toll like receptor 5)
- TNF (tumor necrosis factor)
- VCAM1 (vascular cell adhesion molecule 1)
- SOCS1 (suppressor of cytokine signaling 1)
- HSPA14 (heat shock protein family A (Hsp70) member 14)
- NELFCD (negative elongation factor complex member C/D)
- OTULIN (OTU deubiquitinase with linear linkage specificity)
- IL17F (interleukin 17F)

Disease: Recurrent aphthous ulcer
UMLS: C2937365
